Organism: Danio rerio
Source: ZFIN single-gene phenotypes, by affected structure or process
Aspect: biological process

Genes whose perturbation gives this phenotype (2):
- dlx3b (distal-less homeobox 3b): (process quality) WT + MO2-dlx3b ZDB-PUB-020701-7; (process quality) WT + MO5-dlx3b ZDB-PUB-020701-7
- neurog1 (neurogenin 1): (delayed) neurog1<hi1059Tg/hi1059Tg>; sb1Tg ZDB-PUB-111019-15

Phenotype: olfactory placode development
The progression of the olfactory placode over time from its initial formation until its mature state. The olfactory placode is a thickening of the neural ectoderm in the head region of the vertebrate embryo which develops into the olfactory region of the nasal cavity.
Identifier: GO:0071698
Parent terms: is a ectodermal placode development
